# familial restrictive cardiomyopathy 6

Organism: Rattus norvegicus
Source: Rat Genome Database disease ontology annotations
Evidence codes: ISO sequence orthology

A restrictive cardiomyopathy characterized by prenatal onset of severe restrictive cardiomyopathy predominantly involving the right ventricle, resulting in irreversible heart failure and early death that has material basis in compound heterozygous mutation in the KIF20A gene on chromosome 5q31.

Genes annotated directly (2):
- Kif20a (kinesin family member 20A): ISO from OMIM; ISO from ClinVar PMID:25741868
- Taf1a (TATA-box binding protein associated factor, RNA polymerase I subunit A): ISO from ClinVar

Identifier: DOID:0061025
Synonyms: KIF20A-RELATED CONDITION; RCM6; restrictive cardiomyopathy 6
Parent terms: is a autosomal recessive disease; is a restrictive cardiomyopathy
